Organism: Candida albicans SC5314
Source: Candida Genome Database phenotype annotations

Genes whose perturbation gives this phenotype (2):
- FTR1 (high-affinity iron permease): null, homozygous diploid, classical genetics, abolished high-affinity iron uptake and growth under iron-depletion conditions PMID:10807578
- RAP1 (DNA-binding transcription factor): null, homozygous diploid, classical genetics, defective in low-iron-induced flavinogenesis and shows reduced hemin and hemoglobin utilization PMID:40265929

Phenotype: utilization of iron source: abnormal
The ability to utilize the specified compound as a source of iron.
